# NAC007 (AT1G12260)

Organism: Arabidopsis thaliana
Source: AGRIS AtRegNet

Confirmed direct targets, PMID 25533953 (1):
- IRX6 (COBRA-like extracellular glycosyl-phosphatidyl inositol-anchored protein family)

Confirmed direct targets, activated, PMID 25265867 (1):
- VND7 (vascular related NAC-domain protein 7)
